nuclear mRNA surveillance
Canis lupus familiaris, Gene Ontology annotations

A process that identifies and degrades defective or aberrant mRNAs within the nucleus.

Identifier: GO:0071028
Synonyms: nuclear aberrant mRNA catabolic process; nuclear mRNA quality control
Parent terms: is a nuclear-transcribed mRNA catabolic process; is a nuclear RNA surveillance
Child terms with annotated genes: nuclear mRNA surveillance of spliceosomal pre-mRNA splicing (3); nuclear mRNA surveillance of mRNA 3'-end processing (2); nuclear mRNA surveillance of mRNP export (1)
Aspect: biological process
Evidence codes: IBA biological aspect of ancestor; IEA electronic annotation

Genes annotated directly (4):
- EXOSC10 (exosome component 10): involved in, IEA
- EXOSC5 (exosome component 5): involved in, IEA
- EXOSC8 (exosome component 8): involved in, IEA
- MYEF2 (myelin expression factor 2): involved in, IBA

Genes annotated directly: involved in, IBA; IEA (4):
- EXOSC4 (exosome component 4)
- EXOSC6 (exosome component 6)
- EXOSC7 (exosome component 7)
- EXOSC9 (exosome component 9)

Further genes annotated to more specific terms (6):
- MAGOHB (mago homolog B, exon junction complex subunit)
- A0A8I3Q0S2
- SWT1 (SWT1 RNA endoribonuclease homolog)
- A0A8I3N326
- DIS3 (DIS3 homolog, exosome endoribonuclease and 3'-5' exoribonuclease)
- ZCCHC7 (zinc finger CCHC-type containing 7)
